Disease: Carpenter syndrome 1
Species: Danio rerio
Database: Alliance of Genome Resources disease annotations
Description: A Carpenter syndrome that has material basis in homozygous mutation in the RAB23 gene on chromosome 6p11.
Identifier: DOID:0061098
Synonyms: CRPT1; RAB23-RELATED CARPENTER SYNDROME
Parent terms: is a autosomal recessive disease; is a Carpenter syndrome
Evidence codes: IEA electronic annotation; TAS traceable author statement

Associated genes (1):
- rab23 (RAB23, member RAS oncogene family): implicated, TAS PMID:40825043 | implicated via orthology, IEA based on RAB23 (Hsa), Rab23 (Mmu)
